# Megakaryocyte, Bronchial vessel

Organism: Homo sapiens
Source: CellMarker 2.0
Tissue: Bronchial vessel
Condition: normal

Marker genes (4):
- NRGN (neurogranin): experiment (PMID 33208946)
- OST4 (oligosaccharyltransferase complex subunit 4, non-catalytic): experiment (PMID 33208946)
- PF4 (platelet factor 4): experiment (PMID 33208946)
- PPBP (pro-platelet basic protein): experiment (PMID 33208946)

Cell Ontology: CL:0000556
Papers: A molecular cell atlas of the human lung from single-cell RNA sequencing. Nature 2020 (PMID 33208946)
